Term: ICD10:M611
Species: Homo sapiens
Database: DISEASES (Jensen lab), knowledge channel; confidence from 1 to 5

Genes annotated directly (1):
- ACVR1 (activin A receptor type 1): confidence 5, MedlinePlus
